Disease: hypomyelinating leukodystrophy 6
Species: Rattus norvegicus
Database: Alliance of Genome Resources disease annotations
Description: A hypomyelinating leukodystrophy characterized by infant or early childhood onset of delayed motor development and gait instability, followed by extrapyramidal movement disorders, progressive spastic tetraplegia, ataxia, hypomyelination, cerebellar atrophy, and atrophy or disappearance of the putamen that has material basis in heterozygous mutation in the TUBB4A gene on chromosome 19p13.
Identifier: DOID:0060798
Synonyms: H-ABC; HABC; HLD6; hypomyelinating leukodystrophy with atrophy of the basal ganglia and cerebellum; hypomyelination with atrophy of basal ganglia and cerebellum
Parent terms: is a autosomal dominant disease; is a hypomyelinating leukodystrophy
Evidence codes: IEA electronic annotation

Associated genes (1):
- Tubb4a (tubulin, beta 4A class IVa): implicated via orthology, IEA based on TUBB4A (Hsa), Tubb4a (Mmu)
